Factor: LMO1 (LIM domain only 1) (part 2 of 4)
Species: Homo sapiens
Database: GTRD 20.06
Method: at least one ChIP-seq meta-cluster of the factor in the promoter, -1000 to +100 bp from the transcription start site

Bound genes, continued:
ALKBH3 RPS20 SCAMP3 ENSG00000250692 ACOT13 NLGN1 PLGRKT TAFA2 TRAV12-2 GALNT7 ZFYVE26 NPPB TRIM5 ENSG00000188002 CENPS-CORT FAM185A HEMK2 EXOSC9 NUP153 NDUFS5 MAP1LC3B2 EMC8 H2BC18 AC073046.1 SCG2
ENSG00000235944 AC017083.1 MBTPS2 COPS7B GFRA2 RPL10A RSRC2 UBL4A PDPR ENSG00000265342 CNOT10 RHOB HSPA4 C19orf38 UBA1 LOXL1-AS1 HSPA9 CEP55 RNU6-1190P RRP7BP MYO5B ZER1 NSUN5 ZBTB40 ENSG00000279491
JOSD2 DNMT1 THAP9 PPP3CB TYW1B PSMB6 FBXO4 ENSG00000279155 EFTUD2 BCCIP LINC01264 HNRNPA1P49 CNIH1 UBE2F-SCLY ENSG00000178882 SNORD49A SLC38A1 MAGOH-DT CBLN3 UQCRH ENSG00000229582 BCAS3 ENSG00000272086 AL136115.2 SLC20A2
PPP1R11 PRORP CALM2 RRAGC-DT NINL CCND1 PTRHD1 VEGFA BTRC PRPF3 ENSG00000258511 RGCC SUPT6H ODR4 ETV2 IGFBP2 ACTR2 SLC26A11 MATN1-AS1 PRDX3 ENSG00000260249 GNS ENSG00000140650 POP5 LARP4B
AL358933.1 ARHGAP19-SLIT1 LBR DIS3L-AS1 XPA ATF6 UBA7 PLPP6 WDR27 DNAH17 LOC124900558 SLAMF8 GPR137C CRIM1 NECAP2 PCNX4-DT LINC00602 MTREX TGFB1 CACNB1 TLR5 LINC02658 MIR27A LIX1L DCAF16
PEX1 RABEP2 RAB33A LINC03033 GAPVD1 SEMA4G ENSG00000267519 ENSG00000259687 BMERB1 SLC25A26 COX6B1 TUSC2 ARB2A GVQW3 POM121 RAI1 KIF14 CEP97 EIF4A1 SUPT5H LAP3 RAP1GAP2 COMMD3-BMI1 MARS1 CDC42
KSR1 MGP HINT2 H3C13 STRIP1 HMG20B ATF6-DT TRIM24 ICMT PUS7 NHERF2 INTS6-AS1 ITSN2 AC087239.1 AKR1A1 BRD1 DHFR POLR3H UTP6 SLAIN2 PARD6A CDCA7L VOPP1 MMP24OS SNORD59A
SLC17A5 NKG7 AC012368.1 NDUFV1-DT FRG1CP EPS8 ZZEF1 TMEM123-DT LINC02391 DESI2 YWHAZ ENSG00000237797 AHI1 MYO7B AL121985.1 PDPR2P LOC105369728 PIGBOS1 DHX30 MRPL3 THAP12 BCL2 ANP32E MTHFR GJC1
ENSG00000267552 LZTFL1 RBM39 MECR PLXNA3 DMXL2 NTHL1 ATMIN ENSG00000259053 VASP ITPRIP FAM110A ZNF226 PFKFB3 CACNA2D2 GDAP2 TACC1 FKBP4 MIR4257 ZNF700 GALE CDCA2 CDON UBP1 NTMT1
SAMD13 AKAP1 MGA TAF7 TICAM1 METRNL PSMD5 PRPSAP1 LPIN3 TUBA1C DTHD1 MAP1S SETD1A ZNF791 PDIA3 EIF2B5 COPS2 ATP5F1C PPME1 MAP3K8 SPC24 C2CD2L ENSG00000249650 MRGPRX2 ZNF317
WAPL CDIPT EIF3D SLC35A3 NR1H2 PFAS MIR4766 KPNB1 TIMM44 SEC24B ENSG00000255236 RNF114 PPP1R35 TAF1D AC007881.3 ENSG00000215006 MCM2 XKR7 TRIT1 TIAM1-AS1 CACYBP ZNF559 PREB CHCHD6 ENSG00000221990
MBTD1 CCT6B WDR73 OSBPL8 SDCBP FANCL BANF1 EFR3B TMEM11 DNAJB6 RFT1 CTSW PRDM1 RPL24 IRGQ GGT7 SNW1 TMEM123 ENSG00000246982 SHPRH LOC115308161 PTOV1-AS1 SMPD1 ZNFX1 TRPM2
AP002433.1 CALM3 ENSG00000273062 VRTN KRR1 CD2BP2 PAG1 MADCAM1 CNBD2 AEBP1 CPSF4 ENSG00000261884 UQCRFS1-DT MBNL1 MAPRE2 IFT20 FAUP4 RPL12 LIG4 ACOX3 PSMA4 FAM178B ENSG00000267121 SCMH1 RABGAP1
ENSG00000272502 OGFOD1 ENSG00000175841 RDH10 SDHAF2 TXNDC12 TMEM170B CLIP2 SSBP4 NIF3L1 NINJ2-AS1 POLG-DT AC083900.1 MED12L NOL6 AC012615.1 FHIT LAMTOR2 RN7SL832P HSPA8 PARP1 SNX25 C11orf68 SLC9A8 SCAPER
MPP1 HERPUD2-AS1 SCARB2 ARFGEF2 MRRF CAMKV DNAJC8 JAK3 ENSG00000197182 BRI3BP CLPTM1L CEP83 LOC101928965 KBTBD11-AS1 RPL14 AC009570.1 GPR180 IL34 ARID3B IL6ST-DT FGFR4 STK17B ARF1 TSEN15 CAMK2N2
USP21 THUMPD3-AS1 RUSF1-DT IMPDH2 PLCXD1 ENSG00000258082 DOK2 DENND6A MCCC1 LLPH PNPO SRBD1 PILRB LARP4 HIGD2B ENSG00000151067 CYRIB MYEF2 LINC00881 ZNF16 PSTK ZNF185 TIMP1 CCT7 UQCC4
R3HDM2-DT SEC61B TBL1X HDAC1 RAB3D COX10 CNIH4 ITGA7 PSAP KAZN OTUD5 AL513327.3 CRTC2 Telomerase-vert LRATD2 CENPN HIC1 GSR VAMP1 SLC60A2 TSSK6 TMCC2 SHBG ZBTB44-DT ENSG00000223508
ZNF704 CCDC33-AS1 MYLK ELOB DNAAF19 RNASEK SMG5 ENSG00000205534 ENSG00000229947 BBC3 DNAAF8 NUDT14 HAVCR2 AC126763.1 PSKH1 SLC19A2 ARHGEF9 POFUT1 UBE2V1P4 SLC44A1 PSMB4 ENSG00000259984 KRTCAP2 LINC02361 ENSG00000270136
KLHL3 UHRF2 SNAPC1 NFKBIE RAMAC SMCHD1 ENSG00000228044 LOC105372295 AC233992.3 CCNB1IP1 TMEM198 REL ECSIT DUSP7 NOL8 EIF3M PRKN RPS6KB2 PPP2R5C NSD1 DVL1 CCND3 XNDC1N SPMIP4 RAET1K
ENSG00000282827 P4HB TZMP1 ZNF19 ENSG00000268267 ICAM1 TMC6 RPL36A ENSG00000258476 AL139099.4 KATNB1 NAIF1 LGALS3BP CREBL2 H2BC4 CAPZA2 ENSG00000279613 PARS2 UPP2 HDGF WHRN LINC00463 LOC124900464 NBPF25P RUSC1-AS1
HVCN1 RSBN1 CALR3 AC020922.4 HNRNPF SNORD12C SHISA5 ORAI2 CLN8-AS1 MPST ENSG00000261349 MAP3K14 BTBD19 MINDY2-DT MIR4757 ZNF786 IL21R GGN EAF1 PLXDC1 PRH1-PRR4 PFKP PARD3 MRPL24 AC074050.2
ARL4D P2RX4 IFT88 BIN2 ENSG00000227776 TNFRSF10A ENSG00000260608 ENSG00000223745 VIM-AS1 YIPF4 LINC00629 MYO18A YTHDC2 RRP9 TCF7 MAP3K2-DT U2SURP SLC2A9 RNFT1-DT CHCHD10 AC018653.1 ENSG00000273047 SULT1A1 ENSG00000258539 STARD4
INTS5 MDM4 SUV39H2 MTFP1 NUP214 ENSG00000224579 GPHRB MTX1 ZNF48 GPI VPS13D AC007610.2 CLASP1 ZDHHC20 RCAN1 DDX5 AAMDC TSPYL1 SMIM10L1 RPL34P10 EEA1 AC016738.1 AC078846.1 MGMT AP001432.1
H2BC5 SNTG2-AS1 ENSG00000196826 SERINC1 ENSG00000154874 N4BP2L2 UBE2M ENSG00000272057 TMTC2 CUL1 CD83 TIALD FNDC3A UQCC3 ENSG00000276528 TESPA1 R3HDM4 TMEM201 OAZ3 ENSG00000247199 ALPK1 THOC1 RGL1 AL158211.2 TAS1R1
ZNF514 ISL2 PEX39 ZNF561 HGS NCCRP1 DPP3 ENSG00000260564 RHPN2 FXYD2 RHOBTB2 AL592431.1 HSP90B1 ENSG00000279184 WDR12 ZNF708 HECTD1 TRIP10 LCORL MIR3142HG PGK1 FNDC11 DYNLT2B PCSK5 FAM169A
SCPEP1 HSPB9 JMJD7-PLA2G4B ALAD WDR18 AP003119.1 JMY ENSG00000255139 RIOK3 TYK2 ELMOD2 ZNF487 YTHDF2 THOP1 ENSG00000159216 SPAG8 MYLIP ENSG00000226386 SMC1A TRIM21 TMEM97 POP7 ENSG00000279605 PPP1R12A DONSON
OGFOD3 LINC01252 ENSG00000234060 DDX11-AS1 ZC3H6 LONP2 MCOLN1 LOXL1 USP3 GRK4 ZNF778-DT PTGER4 AC005540.1 XRCC4 ENSG00000255958 AC097639.1 DMTF1 PIK3R5-DT CDH4 U2AF1L4 DDX55 MON1A ENSG00000240063 TTYH2 FRMPD1
SMIM24 VPS16 E4F1 PRPF40A ZNF695 GNAI2 MRPL2P1 ZNF354A NCOA5 SPINK4 HK2-DT PGM3 ENSG00000279753 DGKE TNS2-AS1 FBXO9 SGPL1 AP1G2 CEP95 TM2D1 EMC1 FOS ZNF92 SIL1 LSM5
AC010271.2 ENSG00000228007 TPR IRF2BPL LOC101927993 BICDL1 CCDC159 PKN1 STARD3NL ZNF540 RPL32 TBC1D13 SRGN NTPCR EXTL2 FAM86EP LDLRAD4 ENSG00000243024 WDR33 IL6ST MELK GRWD1 ABCF3 C8orf44 EEF1A1P23
IRF2 LINC00886 ANP32B PSMB10 PSMB1 SPRYD7 MRPS33 CDR2-DT SRI STAU1 ENSG00000272822 F2RL3 AL139412.1 MTRFR VPS13B ACOX1 MDM2 ENSG00000260233 ENSG00000246627 SESN3 NEUID ORC1 CADM1 TSNAX-DISC1 PDK2
ARPC5 DDC SPHK1 CSTB DCTN5 TMEM17 AL135905.1 OSBPL6 CGGBP1 B3GALT6 STK11 ECE1 MCM5 SARNP ITGB7 ITK ENSG00000250159 ZNF91 TENT4A INPP5D ITPKB ENSG00000278013 ATP6V0D1 AARS2 SMIM12
AC022182.1 LSP1 PFKL AC135048.3 TRPC1 ENSG00000236677 SNX19 POLD1 TRIM23 MT-TD ERGIC3 NUMA1 NEDD1 AC010745.3 H2AC6 NFXL1 PIMREG ERCC6L PHAF1 UXS1 AC021549.1 CHRNA7 AL512288.1 SIGLEC17P MALAT1
NAA50 ARHGAP22 MARF1 OARD1 RANBP2 TNFSF9 ENSG00000273654 RAB4A RMND1 BCOR CHIT1 KDM4C TM7SF2 LASP1 F3 MIS18A ZNF691 CSTF1 SLK HIPK2 SART3 SPRED1 USF1 TMED2 CCDC116
MRPS16 ENSG00000280326 STAT5A SPRYD4 CHCHD4 CA13 AL355472.2 TMEM191A MYL6B SNHG31 ENSG00000224157 ARHGAP23 MED14 ENSG00000256594 ELMO1 EDC3 GTF2I CIP2A RPUSD1 AC087289.2 GPR146 CARS2 TSPAN2 TMEM131 BX284668.6
ENSG00000227492 OPLAH MIR449C SNRPG ZNF850 SLC43A2 MOSPD3 RWDD2A AL138831.2 RHEBL1 PGPEP1 MIIP CMTM8 LRRC58 USP34 ENSG00000269307 BCAP29 SDC4 C19orf44 EPN1 MIR6853 TMEM30A-DT GAS5 NFIA ENSG00000259609
MON2 TTC41P SELL ATAD1 FBF1 NOL10 DOCK3 AC134349.1 NIFK POC5 PPP3CC ENSG00000268061 LSM10 C17orf67 MIR4276 CLCA1 PPP1R3F RNASEH2C ARHGAP27 NXT1 AGGF1 EIF3F ENSG00000230612 ZCCHC7 CD99
DRC10 PAIP2 ARIH2OS SLC35B3 RELL1 VSTM2A MYL12B LIAT1 LOC105369908 KDM4B COPZ1 URB1 FARSB SETD3 ALG10B GNB5 HELQ CNOT8 DHX29 BCKDHA MEX3B AC097641.2 ENOSF1 KRTAP5-AS1 AP000350.5
GCFC2 C17orf100 AC005580.1 DCK MOB1A ASB13 TSG101 SH3KBP1 DDHD1-DT ENSG00000259564 RNVU1-4 TRIP11 ENSG00000258325 TTC9-DT XYLT1 AL645608.1 ENSG00000276116 CINP AL357314.1 ZMIZ1-AS1 TMEM186 ENSG00000268400 MRPS23 ZC3H14 LINC02985
RACK1 LRRC8C-DT ERO1A ENSG00000232200 AKT1 RIPOR1 OXT FBXO46 TTC9C PFKFB3-AS1 LARS1 PRKDC ENSG00000273734 SMKR1 QSER1 MAP3K7CL RHBDD2 CHRNB4 ZNF213-AS1 ENSG00000228201 DOCK5 NARS2 VAMP2 MAN1A2 FOXO4
RBM22 NR1H3 ANKIB1 KIAA1328 VCPKMT APBB2 ENSG00000250672 CMTM6 CXCR6 CENPL FBXL2 DEPDC5 HACD1 GPC5 HYAL3 C1orf53 EEIG1 SCN4B GADD45B GHRHR AC012508.2 IFT25 RNASEK-C17orf49 PPM1G TIMM10B
SMARCA2 SLC35A1 BAHD1 TMCC3 WDR87 RNY1 PARPBP CCDC191 GOT2 NADK2 FGF14-AS2 RHBDD3 SLC27A4 TSPAN3 SCFD2 MEF2A FAM174A-DT ENSG00000213888 RLIM HEXB CAMSAP3 AC022098.2 DUSP2 RPF1 DENND10
ENSG00000233203 ARL5B ENSG00000273269 ENSG00000259130 ENSG00000214189 MEN1 LOC107984851 LEMD2 ZNF142 RNA5SP55 WNT10A MRFAP1L1 DSCC1 GTSF1 BLM AC112907.1 CERT1 RWDD4 AMD1 SPC25 UBE2L5 H3-3A ENSG00000213016 ACD TBXAS1
ESRRA EFCAB6-DT ENSG00000229989 PITHD1 MINK1 TRIM34 RBM25 AL138995.1 TTC13 TMEM185A FAU ALOXE3 AC231533.1 RPS3AP26 SETD2 LOC124903670 POLR2D VPS28 CHI3L2 DVL3 DNM2 SEMA3F NAA50P2 NARF-AS2 STX5-DT
APRT ENSG00000223935 ENSG00000257718 ZBTB1 RASSF3 NT5C2 STAT4-AS1 PRKD2 TFDP2 MKLN1 COX5A FAM199X ELL SAR1A ZNF684 PCNP ICAM4 PPP6R1 KIFC1 RPTOR MYO1A PHYHIPL ITPA MCM9 NETO2
PTGDR2 SLC67A2 SLC22A4 TEP1 ATP6V1G2-DDX39B EXO5 STAG3L3 RAVER2 TRAPPC13 C11orf58 MTFR2 SRRM2-AS1 H4C1 CDKL3 ZNF319 ENSG00000279781 ENSG00000260714 DCLRE1C TBX1 TNFAIP1 NPM1 GPX1 ENSG00000112541 AK2 APBB1IP
ENSG00000186854 PAXBP1 TRBV27 ZNF821 WRAP53 LINC00229 ZNF670 APEX1 TYW1 GRK6 ACAP3 HEXD GFOD1 AP002815.1 RSAD2 HTR5A SF3B6 ENSG00000270177 TIGD6 TSLIG3C SMARCAL1 SOS2 DYNLRB2 DLST VPS13B-DT
POMGNT2 ENSG00000260778 FAM124A CDC16 PRRC1 ENSG00000234336 ENSG00000283411 FAM13B RTCA ENSG00000224988 RPL18 DBNDD2 CDAN1 FYTTD1 ZNF768 ENSG00000254633 LRIF1 NR3C2 TOMM34 EFNA1 TMEM50A EVA1B SAPCD2 TARBP1 TSC22D1-AS1
YLPM1 ENSG00000258754 RNU6-194P NRAV BICRA-AS2 ENSG00000269014 NNT POLB AP001269.4 RNF167 LINC03016 ENTPD6 G6PD COA6 CD72 REEP2 PIK3R1 FBXO32 LINC01864 PINK1 FOXN2 TESC RPP40 CHKB DIABLO
SSH2 MYC PRPF38A MTCH2 EPHA10 KCNN3 COA3 ENSG00000263917 PPP6R2 SLC6A6 GPAA1 PPM1B SSRP1 DPYSL5 PICK1 EXOSC8 ENSG00000223282 CSE1L-DT KIAA0319 KCNT2 ZMYND12 ING2 MANBA CCNYL2 AKIP1
FAM86JP TSHZ1 ACTR6 MRPL32 TPRKB ST20-MTHFS ZDHHC16 DOP1A AC114271.1 HLTF FAAP100 SRRM5 PLS1 LINC02851 APOLD1 FOXO1 ENSG00000226803 RETREG2 GLO1 RNU2-4P TAPT1 SH3TC1 HILPDA RAG1 IFT52
GAMT EXT1 PYGB ENSG00000179082 RPL4 BBS7-DT SNRPE RNF213-AS1 SENP2 MIR298 SNORA7A BNIP3P26 ENSG00000268510 BIRC5 CCM2 ZNF407 CFAP54 IMP3 ANXA6 EIF2AK3 GPR148 NDUFAF1 SON ALDOC AL355537.1
RBAK TP53I11 DHX38 BCL2L12 ZNF202 LOC105369885 LINC01970 LINC03009 EPB41L2 DNM1 HEATR1 MED28 AP001046.1 MPC1 TRIM37 LZIC BMPR1A HEATR6 VAMP4 ENSG00000186301 RAVER1 MRPS21 IKZF5 EFL1 ALDH9A1
RIOX1 PIGN APBB3 PSMD8 POLR1G LONP1 MGAT4B ENSG00000279691 RUVBL1 E2F2 TMEM79 PGRMC1 NUP210 OSBPL5 NR2C2 HSD17B6 DET1 HDAC9 GSEC TDRD9 RECQL4 VPS36 GCC2-AS1 PDE6D SHB
SUGT1P3 FAM230I HINT1 SUGT1P1 ZNF576 CHPF HNRNPL URI1 SNORD25 FGF17 ABCC5-AS1 GLB1 NPEPPSP1 SRSF11 ATAD5 NOP9 ARL4C CFAP184 RNU6ATAC PRPF8 EPHX1 TMEM135 PRDX2 EEF1G TMEM18-DT
ASAP3 ENSG00000261303 PPP1CB GET4 CHUK PIK3CA-DT TMX2-CTNND1 MT-RNR1 AC022916.1 CAPRIN1 DNAL1 CLPSL2 PIK3CD PPP4R3A MIR4736 LRRIQ3 RESF1 NME1-NME2 NOSIP UBALD2 MIR142HG IFIT2 USP33 NKD1 ZNF763
TMEM156 ZNRF1 PLEKHF1 GM2A DLG1 PHKA2 ACP2 GTF3C2 AL513324.1 METTL1 QRICH1 HSPBP1 SLC35G1 TNFSF4 SYBU BNIP3L STIL AP3M1 ENSG00000282988 METTL26 CEBPA LIME1 Z93930.2 XPO6 CDK5RAP3
NEU1 CARF CTBP1 LOC124900535 MRPL27 ETNK2 ENTPD4 RNPEPL1 DUSP1 KLLN RAPGEF6 LRP6 DNASE1 PNMA1 HEBP1 OSM ATG4D RASA3 MTCL2 NFKBIB ESYT1 ANGPTL4 ENSG00000263809 MIR223HG FOXP4-AS1
WWC1 UNC50 VSIG10 ZNF808 USP38-DT ENSG00000278928 TMEM253 NELFCD ENSG00000280186 ENSG00000145979 ENSG00000237753 EMC6 DOCK4 MORN5 LINC01844 TPTE2-AS1 APBB1 LOC124904154 TRIM65 RUNDC1 ASCL1 NHP2 NAP1L1 RBCK1 ASAH1
KIAA1958 EIF1AX LOC124900339 NAPG AC093010.2 VPS52 MED25 EFNA4 SFXN3 GNG3 GEMIN4 SNX18 BTN2A3P ZNF146 DCBLD2 PGF FBRSL1 ENSG00000279048 B4GALT1 TPRG1L MKNK2 TUBA4B ENSG00000237530 FLOT1 TEX9
EXOC3 ZBTB26 PIK3C2B MACROD1 ITM2A RNF170 NLRC3 DPEP2 STARD10 PEDS1 KIF26A CD82 MIR6790 PIGU HPCAL1 NUP107 EIF3H XPO5 TMEM175 IFI30 ENSG00000205622 SFSWAP AKAP1-DT GNPDA2 STARD5
LRP4 ICAM2 WSPAR ZNF565 CALCOCO2 GET1 PSMD7-DT SDF4 PRKRA KLF13 TMEM230 ENSG00000273674 PHLPP1 ZBTB34 ENSG00000273004 TOM1 RPA2 RPL37A-DT ZBTB21 PRUNE1 NEURL1 ATP1B3 RPS12 TMBIM6 SLC9D1
ENSG00000176659 DIDO1 SHLD3 NKILA UCHL3 MIR1289-1 KRIT1 ENSG00000282278 BLTP2 NKAIN4 TNIK CXCR4 HPS3 RWDD3-DT TCF3 BTG2-DT FAM90A1 SND1 KIF1B MAP3K2 ENSG00000231304 RIMOC1 RGS6 MICB PPARGC1B
ZBED1 GNAQ PPP1CA ZNF81 PURA ACVR1B UBR5 UGGT2 RNU7-105P SPAG9 PABPC1 EBPL BCAS4 ENSG00000240350 H1-10 AC010997.5 PPP4R3B-DT SLC38A6 AUNIP SIRT1 PPIH C1GALT1C1 TBC1D5 ZBP1 AUTS2
ASB1 SNRNP200 RNVU1-3 BEND3 DESI1 NAGA KRT18P15 GPR158 TAF3 ENSG00000196605 CFTR UBQLN2 EPHX2 SPEN POLH ISG20 KIFBP MIR4734 SLC28A2-AS1 ROCK2 PTBP2 VLDLR-AS1 C1QBP ENSG00000231585 CIAO3
GGCT AC124067.1 ATP5PF ENSG00000234174 B3GALT4 DNPH1 MORN2 ZBED4 LRRC70 C16orf95 LOC105377134 AL353681.1 EXOSC2 TMEM183A ENSG00000256377 TSPAN5 DDX39B LOC105369167 ENSG00000280277 SLC30A7 KCTD9 UGGT1 PIGP CLDN14-AS1 CYLD
ATXN1L LRRC1 ERV3-1 ENSG00000269533 AC008406.3 NUDT8 PTPRCAP MIR4466 LZTS2 MT-TS1 C9orf163 BTG2 NIPBL TMEM167A ARHGDIA LST1 AC068205.2 GABPA LOC124903629 TKTL1 BCKDK RPSA AP4S1 BBS5 MIR153-1
FGGY PSORS1C1 TTC36-AS1 MRPS31 S1PR1 GPATCH2 SLC2A8 EFCAB6 PIK3CG COMTD1 TSNAX-DT SLC12A7 ENSG00000228043 DNAJC11 AC079305.1 APLP1 COMMD4 ZNF133 FAM21EP KMO C5orf24 FLT3 MAP4K5 RPL9P17 SPPL2A
FBXL6 OR4K8P RNF138 CAMK2D IGHVII-15-1 ERCC5 ETFRF1 PRMT2IP LOC124902769 CDCA3 PHLPP2 NACA CTSB AC145285.3 ZGPAT ENSG00000280347 ENSG00000268230 RPS16 RFWD3 FBXL14 CRYGN TMEM161B-DT ENSG00000278952 EPB41L4B C16orf54
CCDC13 KDSR ENSG00000259372 PDHB AL135923.1 LRRC46 TPM1 DDIT3 SLC25A25 GRPEL1 ZNF529-AS1 MZT1 FANCI PSMA1 G2E3 LINC02980 LOC124907725 EPC1 AC011815.1 WIPI1 PAK1 C1orf21-DT CHIC2 TRAF6 ERVFRD-1
PCSK4 ZNF512B PTPN11 SLC7A6 ENSG00000276784 ALKBH6 RN7SL1 MT-TI ANKFN1 AC135782.3 GAR1 SYNPO MRPS17 HMGB3P22 POLR1A MIA3 SLU7 AC068580.1 ENSG00000258668 YBEY PEX14 NUP205 SCARNA2 AL137779.1 DUT
RNF19A SLC7A8 GOLGA3 RBMS2 PCGF5 MED4 SNHG21 PRMT7 C7orf25 C2 RRAGB SLC9B1 TEX261 LOC124900193 WDR1 DNAJC18 METTL9 ENSG00000271857 SFPQ ZNF688 EPC1-AS1 WRNIP1 CETN3-AS1 ENSG00000260018 FLVCR1
APLF DTWD2 DHRS13 ENSG00000279259 TMEM185B AC005332.6 PLK4 ZNF548 MAPK6 SLC41A2 TMEM147-AS1 RAB30 PTGR2 HAUS3 AGAP3 PPP2R1B DORIP1 PPP1R3E CHIAP2 MAPKAPK5 CD28 TRCR1 DNAJC16 CCDC15 CENPBD1P
ENSG00000225336 IFNAR2 NAA10 RASSF1-AS1 VARS1 ATP11B SOCS6 PABPN1 TMA7 GCLC TAF1C INPP5E AC090922.1 SPATA32 ADAP2 RANBP3-DT MAP3K9 AC022113.1 KREMEN1 ENSG00000225975 ARHGAP4 SEMA4A CARHSP1 ACBD4 ENSG00000268643
IFT38 RAD17 BBS1 TOP1 TRMT10C TNIP2 MAP3K4 ATAD3B MRNIP-DT CCDC74A EEF2KMT OPTN XAB2 PDCL PDSS2 BLTP1 AGPS-DT AL080276.2 ENSG00000216775 DCUN1D4 AC073389.1 SEC24D WDR59 SIGLEC6 RASD1
GDPD5 PIGF DLX2 SCP2 EXTL3-AS1 SLC25A23 SHMT2 EIF3J LRATD1 ENSG00000279430 NTNG2 HMGB1 BZW2 ENSG00000255439 FNBP1L BMP1 LEPROTL1 CPLANE2 RNU5A-8P PNRC1 DYRK2 ATG10 ENSG00000272438 FYN ZC3H7B
ISG15 AC098934.4 CHMP1B EFCAB14-AS1 ST8SIA1 COQ3 CPEB1 ENSG00000282836 CASS4 ENSG00000250264 ATP6V0E1 AC118754.2 ENSG00000262633 HMBOX1 SYNCRIP SESN1 ZFC3H1 IL23A ENSG00000105889 LINC02288 CHCHD2 ABHD3 CNTNAP2 ENSG00000271849 GYG1
ENSG00000259080 RILP IL32 STX17 UBXN2A HAUS5 UCHL5 SSR2 MARCHF6 AC063962.1 SSNA1 LCMT1 AUH PRKAR2A-AS1 LYSMD2 ENSG00000223725 STXBP5-AS1 UBAP1 RFX7 ONECUT1 LGR6 GTF2B GALNT11 EAPP RAB8B
POLR2J CAMK1D FBXO3 CUEDC1 AL392046.1 RING1 CRCP POLDIP3 PRF1 ENSG00000253633 PLEKHA1 MEI1 AC022706.1 SNX2 NDUFAF4 AC011726.3 ZNF585A AC139530.1 RAB3GAP1 DDX60L ENSG00000170919 GATAD2A RNF145 MAGOHB AKAP7
AC008750.5 NLRX1 UBE2E3 ENSG00000115239 CENPX AC015819.2 MTMR12 BUB3 ARHGAP33 ENSG00000280194 OXNAD1 SEC24B-AS1 TAF5L CENPC HADH ABCD3 ZFAND6 ENSG00000276302 CIC EPB41L1 ZNF850-DT LARP6 BCR PCYOX1 PRPF31
KIF23 GFI1B SLF2 PYROXD2 GLTC1 KCNG1 SUMF2 AC093503.1 PTPRF ENSG00000217801 GAS2L1 RFESD LINC03036 ENSG00000249881 SLC33A1 OTUD4 LOC124903436 ORC3 UFD1-AS1 ENSG00000116957 PEA15 ADAMTS7P1 TNFRSF10C TENT2 SLC25A16
DUSP5 AAGAB ENSG00000272741 ENSG00000233730 AKNAD1 LMBRD2 NUF2 PRIM2 KLC4 PDZRN3 ATOX1 INSR GCNT1 LINC01431 SDHD AUP1 POP1 MTMR9 JAKMIP1 ACRV1 PMEL RAB44 ZNF263 FMC1-LUC7L2 ZNF195
SBNO1 HELLS NOC3L LINC00910 ZNF559-ZNF177 GLDC CNNM3 RNMT AC090409.1 SYNGR2 RINL KPNA4 ENSG00000203441 RUNDC3A SAT2 PHF20 CCDC124 ZP3 AP000781.1 CADM4 PRR4 CD1E HDHD5-AS1 RB1 NPHP3-ACAD11
BCS1L SOS1 SRSF1 ENSG00000152926 ANKRD13C-DT SERGEF NEDD4 CDC23 ENSG00000258186 ENSG00000245694 ENSG00000251508 ATXN2 MR1 UNC79 COASY PXYLP1 ENSG00000272693 FCRL6 OAS2 AC051619.4 AL133396.2 SGO2 AC096920.1 TAF1 RNU6-1306P
ITGB3BP TREX1 MASTL DOK1 NAT14 LRRC10B RBM26-AS1 CBX3 AP001178.1 LOC105372705 CCDC88C TIMELESS BCL7C FEN1 CNST ENSG00000259066 RNU7-1 NSL1 ANTKMT KIZ PIK3CB ENSG00000278050 ENSG00000249673 MAIP1 ENSG00000264668
BBS2 VAMP5 LIN54 AC008429.3 CIAO2B RPS24 GSS PRADC1 CNOT2 DDOST PAXIP1 LINC00667 IGLV11-55 MSH2 ANKFY1 IRAK4 ENSG00000261471 SCN8A SDHAF1 PRRC2B ATPAF2 AC019254.2 MIR2113HG COA6-AS1 IWS1
NT5C3B ACP1 VPS25 NDUFS7 AGTRAP PDK3 RNU4-40P KCTD2 PTPN23 PCSK6 LINC02709 VSIG10L AC007663.3 ZNF346 STRADA ANLN PSENEN ABTB3 AKTIP ALG14 ENSG00000263709 ENSG00000213601 CMAS ENSG00000283339 KPNA1
CSKMT DRC11L EML6 ABCA7 PLEKHH1 IVNS1ABP CDK16 ENSG00000279393 MKRN3 UQCC2 SMG9 TRIM27 USE1 AGPS GLT8D1 OSBPL3 BLCAP ENSG00000246250 SEMA4B NFATC2 LINC03040 SLC4A7 AC099811.5 EBLN3P SIK2
NLGN2 APBA3 CELF5 ENSG00000267278 PLEC ENSG00000254536 UBA2 RABL3 FRA10AC1 KATNAL1 ARL2BP MOAP1 CISTR CPSF7 NFYB FGD3 AL008635.1 ZNF200 MPIG6B C20orf204 ENSG00000229386 TCF19 KLF15 H4C13 MDP1
TMED7 SHISA2 ALDH16A1 MRPL2 TOMM7 LINC02800 IPO5 LINC01056 REX1BD TMEM14A EFCAB7 AMDHD1 MTF2 SNORD43 CCSAP LOC124901449 ATP6V0D1-DT PPP4R2 TRIM41 ZNF287 ENSG00000272645 ZNF286A CENPA GSTA4 CALY
DSG2 FRS2 PFDN6 RNU5E-6P TTC8 CTBP2 CD70 SNX11 SASH3 PLAG1 UNC93B1 CDKN2AIP GTF2H3 SCD HOMER3 RNVU1-15 ZC3H7A ENSG00000261002 PIGZ LBH SNAP29 SLC12A6 SNX20 C2orf76 AP003068.1
CTU1 NFE2L1 DDAH2 LOC105371062 MAN2B2 ANKRD33B CEP63 PITPNC1 TMCC1 PXT1 SAP30-DT HPS1 SBDS HDDC3 ENSG00000272273 BNIP3 ERLIN2 AP1M1 NEK2 STX18 RNU6-403P CROCCP2 EMC3 SIRT5 AFDN
GOLM1 ZNF235 AC004825.2 MIRLET7IHG PKD2L2 NR2C1 SPATA17 IFRD2 ENSG00000257545 SACK1H ZNF436-AS1 LMLN RPL39L CLTA PHTF1 TBX20 COG6 GNL1 SPCS3 ARF6 RRP15 ENSG00000225506 RC3H1 NDUFV3 GRINA
C12orf60 ICMT-DT NBN EHBP1L1 GINS4 CTNS HNRNPA1 AIP SNX1 ZNF529 OS9 AL691432.2 BHLHE23 BHLHE40-AS1 CREM ENSG00000254854 ENSG00000237352 RNU7-60P TMEM260 MAPK10 TASP1 RNU6-2 ZDHHC4 RYK ENSG00000280426
CTSG ENSG00000256073 ENSG00000231770 PDCD11 PCMT1 COL6A4P1 GZMA KCNK1 DYNC1LI1 MTHFD1L DNAJB2 PIK3R5 SLC43A3 ADAMTSL4 PACSIN2 ID2-AS1 DDX56 AFMID LMF1 INTS6 ENSG00000169093 DMAC2L ENSG00000188223 RBBP9 CCDC43
IL10RB HMX2 BRD4 ENSG00000205424 ZNF416 ZNF599 CIZ1 TMEM184A RAB12 PMEPA1 KLF10 ARL13B RUBCN P2RY14 NIPSNAP2 PWWP2A CHGB LOC124903852 SNORA16A RNU4-1 MAD2L1 AC104506.1 YAE1 SEC63 LMF2
HSPE1 ENSG00000265690 ENSG00000267740 DYNC2H1 STX16 MAK SMARCE1P5 C4orf33 ENSG00000269054 LINC01126 POLR1B B2M TMEM259 RPS10P30 NSUN6 NPHP1 UBE2V1 SYPL1 CMC4 CLGN YAE1-DT BEX1 TRIM47 ZNF24 XPO1
RNF41 ATP6AP1 TTC27 MICALL1 AC027682.6 PHKG2 AC011466.1 ZBTB12 ZNF610 LRRC40 FBXO38 PASK ENSG00000259242 ENSG00000243501 PFKFB4 DNAJC10 ING5 RTKN ENSG00000231547 RNU6-849P UBE2Z SACS ENSG00000225938 CRAT37 PAFAH1B2P2
EFHC1 GNG2 MED22 TATDN2 MSTO1 HERC5 USP6NL ENSG00000273432 FBXL19-AS1 DNAJC28 RIBC1 MICAL1 USP5 MEIS1 PEX11B ADCK1 ATG2A ASCL4 SNHG7 NXF1 KLF7 NEURL1B FBXW9 AC005332.1 MTMR3
POLR2B TPRN NCOA2 UBE4B PAPSS1 ZNF282 IFT46 CRYZL1 ZNF561-AS1 PLEKHA4 SPATA6 CSNK1G1 MRPL40 CDK20 ENSG00000173867 QTMAN PTPN6 GOLGA4 AL135818.2 SECISBP2L ZDHHC8 BOD1L1 MNT BICDL2 UTP18
PRPF6 LATS1 PGM2 RCN2 ANKRD17-DT AC084781.1 TMEM39B PLEKHO2 ZC2HC1C HACD4 GMNN NUP35 PDE2A AL445248.1 LIMD1 FOXN3 TLE3 GCC1 YJU2B MTMR1 HYCC2 MEGF9 BRSK1 ZNF652 ENSG00000212127
RNF7 AL157392.5 ATG9A KHSRP ID1 AQP10 SUGT1 KNCN UBXN6 GPC1 LAMTOR5 TGFBR3 PRRG2 UNC119 CPEB2-DT PHAX IQANK1 NIPA1 RFFL SNORD27 XPR1 RASSF4 ABCA17P IL5RA GADD45GIP1
NOC4L LINC02693 PNRC1-DT RHPN1 CASTOR1 ZMYND8 FRAT1 ENSG00000196295 BBLN HJURP SURF4 SNRPC PDLIM5 ANAPC4 SKA3 PDE4A IPPK ENSG00000236953 DRC3 AL158152.2 SUPT7L SNRPB2 TAF12 ENSG00000258653 ENSG00000234663
AOPEP AHSA1 AMMECR1 C3AR1 LOH12CR2 PDS5B CFAP58-DT GAS7 BET1L RASD2 GCLM IMPDH1 TRMT2B GPS2 PAIP1 FAR2 ENSG00000259577 PSMD12 INSIG1-DT ADGRL1 EMC7 IQCB1 NR1D2 NARS1 CARD8
ENSG00000255872 INPPL1 NFKB2 ANAPC1 SELENOM SLC2A11 ENSG00000259003 URB2 GSKIP TACC3 TRABD ERLEC1 AP5S1 TMEM38B ENSG00000233937 MIR3188 TMT1A RAB23 C1QTNF7 PPID PCED1B EIF2S3 SF3B1 TM9SF2 ITGA2B
PTPDC1 PRRT3-AS1 HDHD3 ZNF248 RPL27A NINJ1 DDX6 IZUMO4 ZNF219 BAHCC1 NRDE2 LDC1P NME2 MEMO1 FKTN-AS1 AC024267.6 TSTD2 MAF1 DDB1 HNRNPM LINC03143 ENSG00000258748 RIN3 SLC25A11 P3H4
RASAL1 OSBPL7 HOXA1 NCKAP1L DFFA ENSG00000261423 CARNMT1 ENSG00000275613 GEMIN7 TEDC1 FUT8 PQBP1 MRPL28 WDR91 KBTBD11-OT1 RPS21 CCDC88B OGFR CDK17 ENSG00000279584 ENSG00000274322 DLC1 SNORA44 FANCB UCHL1
FYB1 MED27 ZNF8 PAQR8 SLC23A1 MFF-DT ZNF490 TOX-DT TTC38 POLR1E SIGLEC15 AC019254.1 TATDN1 NXN NDUFB6 CHMP6 HCG25 ENSG00000238287 THAP8 PSMC1 PREP UBXN10 TOP3B HSPD1 AC008897.2
ZNF674-AS1 LRRC8C VAV3 POLI TRAV14DV4 PTGR3 ENSG00000226435 SYF2 GON7 INPP5F FBXO25 ASPM LINC01280 CREBBP DPH5 DPY19L3-DT ABCB8 ZNF746 LMO4 RTN4 VPS26C RPAP3 AFG2A GPD1L ATF4
AC006017.1 GALNT18 CCDC122 RRS1 PDPK1 RAE1 STK3 EXT2 CHLSN ZNF79 SOCS1 SETD4 ARFIP2 MCF2L ENSG00000283580 TGIF2 ZNF333 ENSG00000255835 LINC01993 TMED4 ENSG00000276185 HIP1 GLYR1 RCCD1 CNR2
PA2G4 DNER AC022154.1 NHLRC4 SLC6A20 NPHP3 REXO1 NAT10 CEP70 S100A13 TMED8 MYO1G MIR885 ZNF395 VPS13C SLC10A3 ENSG00000283332 ENSG00000266858 CLN8 ALCAM SBF1 ZC3H12D NPTX1 ENSG00000259132 CDH15
MRPL55 AHCYL1 RBM27-POU4F3 S100A4 UFL1 RPS29 HEBP2 CHRNE LDAF1 ENSG00000267422 TSLIG3B ENSG00000176124 ENSG00000186369 STX12 TBC1D22A NAMPT-AS1 PCYT1A RAF1 KHNYN YWHAG ZNF749 NKX3-1 UST AQP3 LINC02714
RNA5SP242 NPRL3 STXBP1 SRGAP3 RAB6A ACAD11 ENSG00000283208 ORMDL2 ZNF736 RBM4B SH3BP1 VIPR2 AC104819.3 UAP1L1 CERS5 RPL36 RNVU1-6 MRTFB SNORD101 UBR2 SMG7-AS1 MRPL34 TESMIN LUC7L2 YPEL1
TEFM GMCL1 RNF220 ENSG00000257303 ZNF761 AP003064.2 SCAMP1 TEPSIN LTB4R AL118558.3 FMC1 ZNF681 ILRUN-AS1 ZXDC TESK1 DPM3 ZCCHC17 JPT2 HAUS6 ENSG00000235501 NR2C2AP ENSG00000225727 EIF4G2 RCC1 PPP1R15B
EOMES ZNF800 ELF2 C2orf15 STOX1 SERPINB9 CSRP1-AS1 TMOD2 POLR3K SIRPB1 DNAJB9 TFRC LETM2 ABHD17A LRRC56 MYO1C RND1 ENSG00000223797 TYSND1 LINC00869 EMC10 BCAT2 STK24 UBXN10-AS1 ENSG00000279988
MTX2 SCRN3 LINC01278 TMED10 GPATCH3 EXOC6B AL355075.3 MMACHC ZNF189 AC245014.3 ATF7-NPFF E2F3 ENSG00000233246 ENSG00000271002 ENSG00000254483 RNF5 CENPI SRP19 MRPL52 CEP104 PDZD11 STRN4 CLK3 ATG101 ZMYND19
ENSG00000256206 ENSG00000234509 ACVR2B TRIM69 SH3BGR LUZP1 ENSG00000249494 TMEM94 AC084036.1 ZDHHC18 PLEKHG4B AFF1 MIF4GD-DT RPL23 FAM91A1 EPS15-AS1 MRPL50 CEP120 TMEM70 CETN2 NBEAL1 NOC2L MDH2 MAPK6-DT DANCR
MTNAP1 CEP44 FBXO45 BIRC3 UTP23 CRIPT GPR63 LINC02166 CSNK2A2 AKT2 UCK1 ADISSP SARM1 MIR638 NR3C1 ZNF567 ENSG00000225981 HMOX2 SF1 ZBED5-AS1 MRPL33 EML4 NUCB2 AC048344.4 EHMT2
UBE2N ZNF207 TVP23B NAXD ADAMTS2 SEC23B LINC01215 RRAS NIPA2 DNAAF11 SPRYD3 PPM1L H2BC10 ENSG00000227398 NSUN4 TXLNG LAMTOR1 URGCP TPCN1 DDX1 SOAT1 GBP3 KDM4D MACROH2A1 ENSG00000237021
TUBB2A ZNF787 IPO4 COPB1 CREB1 AC134682.1 AJ003147.2 LHFPL5 DHCR7-DT COMMD6 GPR155 PKIB TUT1 OPA3 SRP68 TMEM63B WAS ADPRHL1 CATSPERD ARMCX6 EIF2AK4 AL390816.1 KANSL3 ENSG00000259251 TIPIN
MIR181A2HG ANAPC2 MIR155HG IL2 STK26 TMED9 ENSG00000267261 TFAP4 VAX2 ENSG00000272146 ENSG00000280607 BEND4 FBXL3 CIT IDH1-AS1 EMID1 SLC60A2-DT NPEPPS EFCAB12 EIF3K CDK1 WDR31 RAB5A CCSER2 GSTP1
CENPK SRSF7 ARHGAP17 RB1CC1 TRADD BRD2 STIM1 DNAAF5 MINDY1 ENSG00000272524 CCDC167 PDIA5 SNORD26 PPP3CB-AS1 ADCYAP1R1 RARG BTBD1 SGTA PCSK7 ANKRD44 CRAMP1 IGF1 LRRC41 PRMT2 PATZ1
VPS4B ENSG00000268750 C1orf35 TMEM106C SSR4 NIBAN2 YBX3 ASPHD2 FCMR ZNF410 MAP7D3 TMEM242 ANO10 TMSB10 ENSG00000239911 PDZD8 SULF2 NAPB NDUFAF2 FRYL NXPE3 ZFP30 PODXL MAPK11 DIAPH1
LINC02153 RNU1-132P FBLN2 FTH1 AC243571.2 CSGALNACT2-DT ZNF223 CRPPA-AS1 S100A11 NIFK-AS1 YIF1A LOC101929408 CIRSR RNF169 C6orf62 ENSG00000261553 IPO13 ENSG00000283635 IL1R2 ENSG00000267059 SPATS2 KIN GOLGB1 DDX27 AC067750.1
NSMF GOSR1 LINC01152 C2orf42 EDRF1 BRWD1 FOXO3 FAM133B ABHD14A-ACY1 MAGI1 NEURL2 RNF168 FLT3LG ADAMTSL1 DUSP11 DDB2 PTMS PRKAR2A ENSG00000283355 AC104564.3 HNRNPUL2-BSCL2 CLDND1 ARHGEF18 SMYD3 LOC105375903
GTPBP3 OR4K15 PAN3 MAPKAP1 FKBPL DIXDC1 SNORD55 DLGAP4-AS1 ENSG00000231881 ENSG00000258677 TIMM9 MIR2114 SPEG THG1L UBE2E2-DT RPLP2 LOC105375924 RIPK4 DNAJA1 ANKRD13B ENSG00000204060 NUP155 AC011455.1 MDH1B MIR4706
RUNX2 ZRSR2 XRCC6 ENSG00000255198 CEP43 TSC1 PUM3 CHEK1 ENSG00000228956 RABIF C1orf52 GTF2H4 CCR4 ZNF382 LFNG LOC102546299 C1orf74 MIDN UBE2G2 TRIM52 LACTB ZBTB11 ZNF442 MTND2P7 ZCCHC18
PAFAH1B3 FAM149B1 ENSG00000274874 SUPV3L1 SUGT1-DT HIPK1-AS1 PITPNM1 FGD4 TSTD1 AURKA SETP11 ZNF250 SLC12A2-DT NFATC2IP SLX9 H2AC25 ARC ADAM15 CLDND2 AL161756.1 TANK ENSG00000226864 RANBP6 LHFPL1 LINC02366
